Organism: Gallus gallus
Source: Gene Ontology annotations
Aspect: biological process
Evidence codes: IEA electronic annotation

Genes annotated directly (1):
- PARP1 (poly(ADP-ribose) polymerase 1): involved in, IEA

Further genes annotated to more specific terms (1):
FAM168A

GO term: regulation of base-excision repair
Any process that modulates the frequency, rate or extent of base-excision repair.
Identifier: GO:1905051
Synonyms: regulation of BER
Parent terms: is a regulation of DNA repair
Regulates: regulates base-excision repair
Child terms with annotated genes: positive regulation of base-excision repair (1)
